Gene group: 6-phosphofructo-2-kinase/fructose-2,6-biphosphatase family (PFKFB)
Species: Homo sapiens
Database: HGNC gene groups
Description: References: PMID:7574501.
Identifier: HGNC group 1077
Parent terms: subgroup of Sugar phosphatases

Members (4):
PFKFB1, PFKFB2, PFKFB3, PFKFB4
